Organism: Homo sapiens
Source: miEAA, miRPathDB WikiPathways mature

microRNAs (2):
hsa-miR-3922-3p, hsa-miR-3176

microRNA set: Ganglio Sphingolipid Metabolism
